Stem cell, Gastric gland
Homo sapiens, CellMarker 2.0

Cell Ontology: CL:0000034
Papers: Lgr5 expression as stem cell marker in human gastric gland and its relatedness with other putative cancer stem cell markers. Gene 2013 (PMID 23664892)
Tissue: Gastric gland
Condition: normal

Marker genes (1):
- LGR5 (leucine rich repeat containing G protein-coupled receptor 5): experiment (PMID 23664892)
